Relations of Homo sapiens AIPL1 in curated interaction databases, through Pathway Commons

AIPL1 interacts with ACD (IntAct/BioGRID) [PMID 21044950]; BLM (IntAct/BioGRID) [PMID 27173435, 33961781]; CEP43 (IntAct/BioGRID) [PMID 27173435]; DTX2 (BioGRID) [PMID 35198878]; EDRF1 (BioGRID) [PMID 33961781]; FKBP15 (IntAct/BioGRID) [PMID 27173435]; H3-7 (BioGRID) [PMID 33961781]; HERC2 (BioGRID) [PMID 33961781]; HSP90AA1 (BioGRID) [PMID 18408180]; HSPA4 (BioGRID) [PMID 18408180]; HSPA8 (BioGRID) [PMID 18408180]; KPNA5 (BioGRID) [PMID 33961781]; LBX1 (IntAct/BioGRID) [PMID 32296183]; MIOS (IntAct/BioGRID) [PMID 27173435]; MTMR3 (BioGRID) [PMID 33961781]; NADSYN1 (BioGRID) [PMID 33961781]; NUB1 (BIND/IntAct/BioGRID/HPRD) [PMID 12374762, 15081406, 15180275, 22347407]; PATZ1 (IntAct/BioGRID) [PMID 27173435]; PDE5A (IntAct/BioGRID) [PMID 27173435, 33961781]; PLSCR3 (IntAct/BioGRID) [PMID 32296183]; POT1 (IntAct/BioGRID) [PMID 21044950]; RADX (IntAct/BioGRID) [PMID 27173435]; RAI14 (BioGRID) [PMID 33961781]; SEC16A (IntAct/BioGRID) [PMID 27173435]; SEPTIN2 (BioGRID) [PMID 33961781].
AIPL1 interacts with SMAP1 (IntAct/BioGRID) [PMID 32296183]; SUPT5H (IntAct/BioGRID) [PMID 27173435]; TINF2 (IntAct/BioGRID) [PMID 21044950]; TP53 (IntAct/BioGRID) [PMID 27173435]; TXNL4B (IntAct/BioGRID) [PMID 32296183]; UBA6 (BioGRID) [PMID 22347407]; UBD (BioGRID) [PMID 22347407]; WASF1 (IntAct/BioGRID) [PMID 27173435]; WDR24 (IntAct/BioGRID) [PMID 27173435].